Organism: Mus musculus (genes given as human orthologs)
Source: Harmonizome dataset Allen Brain Atlas Adult Mouse Brain Tissue Gene Expression Profiles
Set type: tissue
Association: gene-tissue associations by differential expression of gene across tissues
Measurement: gene expression by in situ hybridization

High expression (596):
SAMD11, SLC39A4, TMEM221, PIGC, BRIX1, RCN3, YES1, DDO, P2RX2, KDM4D, CPLX3, ATOH8, CASP2, TKTL2, NDUFA1, ZFP41, OR6N1, CSTPP1, RNF144A, NEK8, TIPE1, SPECC1L, LOC102723903, GPAM, KBTBD4,
ALOXE3, SLC66A1, STX3, MINPP1, CD3G, OR6S1, CFLAR, SOX14, ELMOD2, ATP7B, HNRNPU, VSIG1, TMEM39A, BCLAF3, XRCC2, RSPH14, RAB33A, HS1BP3, SMC4, ZNF385A, ZNF800, ADPGK, ITGAD, FSIP1, ZNF467,
CIB1, CA5B, CHLSN, DOCK11, RBP3, ZNF804B, WDR27, CYTL1, MAP2K2, ZFPM2, CTNNB1, NUBP2, SEPTIN1, ZCCHC24, SERPINB12, OPLAH, RAG2, EDEM2, UBQLN2, SIN3A, SSPN, CCR8, CDK2, SMARCA4, ID3,
GALNT14, IRGC, NHERF4, GUCY2D, INTS12, ELP4, MYF5, TLCD2, EYA1, GC, SIRT1, TMEM81, IGFBP1, OR9A2, LAS1L, ANGPT4, KRTCAP3, HOXD4, NAA50, CHCHD4, ADAP2, PCED1B, FAT4, LAMC2, FABP6,
NUDT16L1, CCDC178, SLC61A1, RHOC, HEMK1, RDM1, RAD23B, NUDT22, PTPN13, OR3A3, LRIT1, ACER3, FCF1, ADAMTS9, CASP8, TBX22, ZNF565, KRT6B, SWSAP1, FERMT2, RHBDL3, MMP14, CLPP, MANBA, LIMS2,
VSIG4, MRGPRX1, SPO11, TRIM10, SERPINA11, CLEC4G, C17orf75, POLR2A, KRT71, TMTC3, PRG2, GPR179, FANCC, KLF15, FANCI, LCTL, PPY, THNSL2, ALX4, DDIT3, FCGBP, MND1, HOATZ, TPPP, MSS51,
ZNF616, NFE2L1, ATP6V0E2, ZC3H7B, KPNA6, LSR, MAPK8IP3, PM20D2, POFUT1, TNFRSF11A, ZNF558, MYO1H, OR1L6, NCF2, SERPINF2, ANPEP, KRT36, MARCHF4, NMU, IK, C9orf85, BCAR3, C2CD4C, RS1, FBXL7,
IGDCC3, LOC101928761, LOXL2, AGMO, ASF1A, SHLD1, MARCHF9, CDC25B, SSC4D, ANKRD61, PARM1, ZNRF4, TYRP1, DEPDC1, FOXF2, ANXA1, MYOC, KCNG2, PHF7, GDF15, TLR9, DESI2, JRKL, MEI4, MRC1,
PTX4, MAFF, AURKAIP1, NFKB2, PSMB8, GRXCR1, CXXC4, KREMEN1, PRND, ANG, LAT2, KRTAP15-1, DYDC1, TREM1, CIITA, MAF1, CLEC12B, CNNM1, SH2D3C, INPP5D, RHOBTB2, KLB, OTUB2, FREM2, GDPGP1,
EGFLAM, LINGO2, FYB1, ADCY8, CCDC38, RNASET2, FANCB, GRK4, ERICH6B, KIRREL1, TM9SF1, CENPM, AXIN2, CCDC97, KLHL28, TERB2, SOX6, METTL5, TRIAP1, MTM1, SOX18, HNF4G, CYP4A11, ARHGAP10, TRPM7,
ZC4H2, C19orf18, TES, C4orf36, GLMN, LYPD6, UBA1, DOCK7, CDCA3, PGC, STMND1, DCST1, CDHR1, FCGRT, KCNN4, SLC7A11, ZNF91, GABRR2, CYTH4, SCN9A, ACOT9, ZNF566, SMAD6, KLF6, H2AC15,
ZBTB7A, MBD3, ZNF354B, ITGA8, DPY19L2, OR1D2, FCER2, PADI2, CCDC71L, CXorf65, ERG, GPR33, C14orf119, RSAD2, DPP3, KLF12, BPIFB6, HVCN1, SLMAP, ZNF799, EQTN, SCARF1, OR5J2, IGSF3, LOC102723899,
NPL, OR13J1, CBFA2T3, NKAIN3, SCN7A, AP5B1, PLA2G2E, SLC11A1, CCR2, PAM, POLR3B, HTRA2, GPR18, LYZ, YIPF7, GNB1L, TIPRL, MEGF6, POP1, PLPP2, KHDRBS2, DLX4, EDN1, DCTN1, LIMS1,
TEX11, C7, DENND4C, DNM2, HSPBP1, CXCL14, ABRAXAS1, OSM, FAM229B, WASF3, ID1, SLC22A6, SYCP2, BPIFB2, RBKS, NEU3, MAN2A1, SH2D6, SP1, IGSF8, KMT2E, CRYGD, PRSS27, OSR1, FSIP2,
PCDHA6, GALE, LYRM2, CCL25, PHLDB2, SAG, ADAMTSL1, PLA2G4B, MMP2, MYOD1, YBX3, RPGR, SPOPL, MAGEB18, ITGA1, NR1I3, PRSS58, GDPD4, ALAS2, TPH1, LRRK1, TCHHL1, WDFY4, COL8A1, NUDT16,
GABRR1, SS18L2, PPEF1, EPYC, LRRC8D, GCNT2, ARHGAP29, UACA, GPR161, MTRF1L, MAMDC2, FCGR2A, SPATA46, IGFALS, MNMIP1, PLEK, CSRNP3, MRPL24, CYP4F12, SLC27A3, SRSF11, ANO1, NAP1L3, ARL13A, PITX1,
SLFN5, OR4N5, RBPMS, SMC1A, PIRT, SRARP, CD53, BICC1, FPGT, NALCN, HOXD12, MRGPRX4, CACNA1S, DCLK1, ADNP2, SACK1G, RMC1, C1S, RFX7, APH1B, SLC22A8, PRKAG3, AQP2, SRD5A1, PKD1L1,
POFUT3, USHBP1, NIM1K, ZNF296, CXCL2, FAM20A, CIDEA, IMPDH1, UBE2T, WDR45, CHRNA9, CEP57, NCKAP1, DCPS, ZFTA, LDB1, MGRN1, ZNF790, MEI1, COL5A1, NFKBIL1, NRM, MBD4, RIIAD1, OPRD1,
RCOR2, RFX2, KRT31, HABP4, RIN3, DDIAS, TRANK1, LYPD5, MCOLN2, RSBN1L, AHNAK, TCEAL7, PDE3A, FCRL1, RPP25, SHARPIN, NOP53, TAF9B, AJUBA, RORB, SORBS3, NR2C2, ART5, CDH7, ADAM28,
HLA-A, P3H2, ALDH1A1, POLQ, HCN4, RAB34, CCDC18, REC114, KLK12, CLYBL, PTCHD3, TICAM2, SCGB1A1, MIER3, SF3A3, SYCP1, C3AR1, CLDN2, LRRC14B, SLC39A8, ADTRP, IL4R, CSF2RA, ITGA7, PISD,
JSRP1, SLC12A5, SERINC1, NDUFAF4, AMOTL2, UAP1L1, KIAA0232, CRX, OR52D1, BHLHE40, TBX3, ARAP1, FGF23, MRPS11, KCTD14, NADK, CPNE8, CXCR1, DAND5, EBI3, LCN9, FLVCR1, ZNF426, HAUS7, FMO4,
JPH2, USP53, HIF3A, C16orf78, TGS1, VAMP3, ATXN3, PIK3CB, C11orf68, SERPIND1, PPEF2, C6orf118, C11orf65, ATP5MC1, JADE2, PTPN14, LPAR5, THBD, ZNF846, SLC35D1, GSTO2, COP1, POLR2H, TRIM31, ADAMTS6,
MRGPRX3, CAVIN1, BSND, SH3BP2, OXGR1, ZNF780B, AHR, TNFRSF14, COPZ1, GALNTL6, MYO1E, SIX5, AGTRAP, COLGALT1, PLA2G4E, MSR1, TANGO6, FAM169A, UQCRQ, MAEL, UGT2B7, OGFOD2, ELF3, PYGM, RAPGEFL1,
UBE2D1, NSL1, OR2V2, PIM3, EPHX1, MYO6, SPATA2, C1orf198, KIF15, SLC5A8, CCNL1, SEPHS1, FBXW7, USP51, HSD11B1, LPXN, OR1Q1, YEATS4, ARNT, PLA2G3, SEC61B

Low expression (830):
MVD, APOM, TIMM17A, OS9, COL4A4, COL4A2, USP48, ACADS, POPDC3, IPO13, WNT3, AGPAT3, DMBX1, ZNF654, DSC2, EPS15L1, CYTIP, SYTL3, CGRRF1, APH1A, CCDC137, DNAJC16, ERCC4, PEX14, COMTD1,
WNT4, PHOX2B, CAMSAP1, IL1A, CIAO2A, PTPRT, FOXB1, CD8B, POC5, METTL6, LDLRAP1, FOXD3, FAM162A, NHLRC3, GOLGA4, NBR1, DUT, C3orf38, SNX8, TMA16, MRPS12, FOXI1, CORIN, SEMA5B, GBX2,
SEMA4D, HHATL, GPHN, ELK1, AURKB, CLOCK, CDA, BUB1B, PRKCZ, FRZB, WNT7A, L2HGDH, WIF1, VKORC1L1, DHCR7, OXT, OSGIN1, GDAP2, GRIN3B, AKTIP, TFAP2A, CWC25, SLC13A1, NEGR1, PLBD1,
PCNA, ZBTB48, SH3TC2, SNRNP27, GNPNAT1, PELI3, LCMT1, GINS4, SERPINB13, B3GNT8, ABCD4, EMC6, GHRL, DNAJA4, CARD11, C1QTNF6, TSPAN4, FGF20, AQP9, KGD4, DNAH10, CCDC181, CFAP68, CFAP77, RABL2A,
VPS72, FOXM1, HACD1, PAICS, PDSS2, GLS, HCRT, MGAT4A, ABRAXAS2, GALNT11, COPB2, RDH12, WDHD1, MRPL46, SETD4, CASP6, SLC4A8, JKAMP, SOX11, TRHR, LAD1, CHST9, CDH16, BACE2, DBH,
POLR3C, ASCC2, HLCS, SYT6, AAMDC, NFKBIE, HEPACAM, THRA, SLC39A9, TRMT5, ADAMTS1, PLET1, RPS13, PGLYRP2, SLC35A4, ASCC3, RPS6KA5, NELFE, TECTA, INTS3, YBEY, OMA1, IFT52, BAMBI, FBXO8,
SPRYD4, TUBGCP4, STK17B, TM7SF3, ERICH1, DNASE1, LIPT1, NAA16, PDZK1IP1, GTF2H2, CDC25A, TRIM25, HEXD, MARCO, BCL7B, IFNGR2, SAMD4B, RNF128, LIG1, R3HDML, FGF21, ARSI, LHX4, MFNG, BFAR,
SLC36A4, ELF2, CDC34, DPYSL4, MSLN, NLE1, C19orf47, NCSTN, DDX19B, AP1M2, MARVELD2, SLC5A2, ACTN4, ZNF488, ZFAND5, AURKC, OLFML2B, RUNX1, SLC34A2, GMPS, AANAT, ALK, YEATS2, KRT23, CCNA2,
C1QBP, LTO1, GBP3, IRF6, PABPC4, SLC16A6, CRHR2, SLC12A9, NDUFAF1, NUP43, MAPRE1, COX15, LINS1, PCDH17, XRCC6, PHOSPHO2, BAG2, MRPS28, FBXL4, NMB, SMIM20, NUDT1, E2F4, FFAR2, CNR2,
TRIM24, PFDN1, SEMA4A, GNAZ, STEAP4, CCDC146, RPS6KB1, CD3E, GASK1A, LMX1B, ZBTB39, DNAJB4, MYO1G, PDCD11, KLHL24, PIAS4, VSX2, SYT4, SCRIB, SLC41A3, ADAM7, MEF2B, CLPTM1L, TP53INP1, SFRP2,
NFE2L2, REEP4, THOP1, CAMK1D, CLDN8, SBNO1, MAP2K3, EFNA3, E4F1, OSTC, MCEE, CCRL2, DCAF10, PSTPIP2, ACOXL, CMTM7, UBIAD1, ADCY6, PTPRM, TSHB, RCSD1, CRB1, TUBB4A, GPAA1, AGA,
ATG4A, CDC42EP1, STBD1, EZH2, MAGEH1, ESYT1, ODAD3, GSDMA, ABRACL, CDHR3, HIP1, MCRS1, LAT, CPA6, RBBP6, PDGFA, LARP1, CDCA7, CNOT1, HARS1, ATP6V0A1, WNT7B, ODF2L, DYRK1A, SPINDOC,
PRELID3B, LCK, DSG2, SCAND1, TEX10, USP16, ZC3H8, PTGER2, TASP1, DYNLT4, KTI12, MLF1, PRKCSH, GHRHR, TFF3, CCND2, MAPK14, TCF21, ZNF773, JUND, BARD1, CNIH2, VPS54, CEP68, YAP1,
TFF1, ISLR2, CREM, CDRT4, PRMT3, ZNF362, TMEM205, C1orf116, SF3A1, MMP19, GLB1L2, AR, BNIP1, XDH, ADRM1, TYR, EIF4A3, SLC45A3, WNT10B, ARMH3, ZNF691, UBXN11, GNAT1, GCNT1, GLIS2,
DENND10, PLG, SEC16B, SMG5, TRAPPC2L, TMLHE, VASH2, TMEM39B, SHROOM1, F2, TSPO, PRC1, NPAT, CLTB, VIPR2, MAB21L3, USP25, ARF3, CHML, BBOX1, THOC3, CDKN2D, FAM199X, VIL1, CISD2,
GNPDA1, PAX8, PIPOX, RYR3, FSCN2, TRIM6, ZZZ3, AKAP8, RCOR1, NGFR, KIF5B, RNASEH2C, ADAMTS19, TFPT, PIBF1, TCEA3, JAML, AWAT1, GPR65, NAPEPLD, ZSCAN21, SETD5, NRTN, CRLS1, TMEM186,
DEDD, NAB1, ETAA1, FRRS1, SLBP, ARL5B, CLIC5, HINFP, KIF26B, CASK, PSMA8, IL17RB, CANT1, ALOX5AP, CREB1, CDH3, ATP5PF, AP1M1, ZFAND2B, HSD17B13, MTAP, WBP4, INSL6, TXN, HTR1B,
SH3GL3, TBC1D14, NSD1, WNT11, APOL6, GCC1, ALG6, KCTD9, PCOLCE2, MRPL39, ITGB1BP1, CALN1, ZNF423, YIPF6, C2CD2, ATM, SLC12A8, RNF138, FIGN, TRPV6, RWDD2B, ETV3, ARMH4, WNT3A, BST1,
SPRR1A, ARPC2, TXNRD3, YARS1, LAPTM5, AP3S1, IL2RG, DHRS7, ZNF830, KIN, COPS8, SAA1, TATDN3, ADCK1, HNF4A, HMG20B, SIGLEC1, PDCL, CPSF3, GOT1L1, TBXAS1, LSM2, FTSJ3, G3BP1, RCCD1,
AQP11, TATDN1, UCN3, FIMP1, OTP, TSSK2, SUV39H2, TIPIN, EDAR, ODAPH, NAT10, RPP14, SLAMF7, ACSM5, SLC26A8, KITLG, ANKRD49, ATIC, TTC12, GSS, PAOX, REXO2, ELOC, FAM149B1, RPS12,
FZD4, LMAN2L, P2RX3, SMIM8, TIMM50, CHAD, MORC3, RNASEH2A, SLC31A1, GTF3C6, HOXC11, EI24, CDO1, CNTN1, GTF3C2, FASTKD4, TMED4, RTN2, ITGA3, ZNF595, NAA10, CD274, NCAPG, TMEM242, NUDT15,
PPP1R7, RALA, ENTR1, BOP1, MRPL45, ENTPD6, CTNNBIP1, KHK, RAF1, PLEKHA1, ZNRF2, INTS1, ADAMTS5, MAP6, SLC44A2, MRPS22, ANKRD16, TMEM87A, PCTP, LGALS8, TRPC4AP, CRK, MBTD1, ZFAND2A, ARHGAP6,
ZNF750, PLA2G2C, GBA1, RADIL, ESRRB, KLHL25, MTHFD1L, E2F3, ELMOD3, SZT2, IL18BP, TEAD2, STN1, RMND1, ERICH6, LRRC19, HPGDS, GPR101, MRM3, MTRES1, DAP, PLPP4, NTF3, ACSL4, WDSUB1,
ZZEF1, CMC1, TMEM125, KCTD5, GPR84, BRAT1, MTF2, SNX20, ENO4, NTF4, RORC, ZKSCAN8, TFPI2, GPX6, C12orf56, SRPX, EVA1C, EFCAB7, DPEP1, BID, HSF2BP, SCARA5, CLDN12, ZNF410, TRMT6,
RPL18A, DTYMK, TTLL3, N4BP2L1, TBX15, LMO2, PNPO, TBC1D4, PLIN1, FASTKD5, P3H1, CHCHD5, PTH2R, FKBP8, NCAPG2, SIRT5, SLC17A8, ZNF202, XXYLT1, TMEM131L, G6PC1, SLC9A4, QTRT1, BLM, FETUB,
NVL, POLD2, CD302, ZDHHC13, GPATCH1, IKZF3, KCNK16, CHEK1, CARF, CRTC2, FZD5, PAX9, BAHCC1, CISD3, RNF224, NPHP4, RXRB, PSMD5, UBE2G2, DIS3L, DNAJC15, FLT3LG, PAFAH2, VAV2, GSR,
PRMT9, IKBKG, PLAUR, TMEM218, FAM178B, NOP10, CD2BP2, ST6GALNAC4, EFNA4, PPCS, LDHD, USH1C, SBSN, SCN4A, ZCCHC8, DBNL, TRMT10C, CALCRL, TMEM72, NUDT21, MPEG1, ATXN2, MSTO1, ABHD16A, P4HA2,
AQP5, TACR1, TGFBR1, MAGEL2, ANKRD35, TYW2, ATG2A, ISG20L2, NEU4, HAUS8, PDS5B, ALLC, KCTD10, RAD54L, METAP1D, ISX, ILKAP, RAMP3, ZDHHC20, CATSPER2, LRRC26, USP5, OXSR1, EARS2, USO1,
CDK5, SH3BP5, BIRC2, ARHGDIA, KDM2B, PRDX2, PEX2, KLHL12, TRIM59, AMIGO3, NDUFS6, TSHR, ABHD15, CLDN14, ARHGDIG, ZC3H14, SLC18A3, EVI2B, TMEM147, NFS1, C14orf180, LIAS, SLC2A10, DYTN, EED,
ZBTB34, JMJD8, KIAA2013, NFU1, SMPDL3A, ARHGAP5, ZNF511, HAX1, POMGNT2, SDF2, AKNAD1, BORA, RFK, NIPSNAP3A, TIMP4, ZNF112, HELQ, FGD3, PTPN6, SLC11A2, GPR45, CRAT, TMEM101, TYMS, HES3,
MMP3, PRXL2C, MRPL52, SWI5, DACT1, DPF2, PLCH1, ZNF226, AVP, UCMA, NOL11, MYO5B, B4GALT6, RIOX2, PCF11, UBL5, DCAF17, RBCK1, EGF, FBLN7, SENP8, PPP1R3G, HEMK2, AGFG2, JMY,
ADAM17, FGF3, GALK1, CS, SPTLC1, BLOC1S1, VPS37C, ASXL3, ANKRD10, VSIG2, TOPBP1, ABHD5, KIF3A, TH, ALDH18A1, MYH11, NOL3, PTGR2, SEL1L, LRRIQ1, MOB3A, B4GALT5, C4orf33, RIOK3, WDR41,
MEPE, ANXA9, VAMP2, PEAK1, TESMIN, CALCB, DLL1, ADGRF1, CROT, PCBD1, MRPL12, SLC40A1, ACSBG1, GRIN2C, KRTAP13-2, BMPR2, VCP, CD4, NSUN5, RETSAT, GPR68, BCKDK, BAZ2B, TGFB1I1, PTGS1,
IKZF4, TRIR, GCC2, POLR3E, NEDD1

Gene list: Superior colliculus, zonal layer
